microRNA set: Il1b
Species: Mus musculus
Database: miEAA, TransmiR Transcription factors precursor

microRNAs (1):
- mmu-mir-223
